Organism: Homo sapiens
Source: Rat Genome Database disease ontology annotations
Evidence codes: EXP inferred from experiment; IAGP association of genotype and phenotype; IEP expression pattern; IMP mutant phenotype; ISO sequence orthology

Genes annotated directly (22):
- AARS2 (alanyl-tRNA synthetase 2, mitochondrial): IAGP from ClinVar PMID:21549344
- ACE (angiotensin I converting enzyme): IEP PMID:23091417
- ACE2 (angiotensin converting enzyme 2): IEP PMID:23091417
- ACTA1 (actin alpha 1, skeletal muscle): IAGP from ClinVar PMID:25741868
- ADA (adenosine deaminase): treatment, IMP PMID:25547995
- CDKN2A (cyclin dependent kinase inhibitor 2A): EXP from CTD PMID:37441092
- CHRNA1 (cholinergic receptor nicotinic alpha 1 subunit): IAGP from ClinVar PMID:25741868
- CRELD1 (CRELD disulfide isomerase 1): IAGP from ClinVar PMID:25741868
- DNAH11 (dynein axonemal heavy chain 11): IAGP from ClinVar PMID:25741868
- GLDN (gliomedin): IAGP from ClinVar PMID:25741868
- IL15 (interleukin 15): IEP PMID:15072171
- NEB (nebulin): IAGP from ClinVar PMID:25741868
- NF2 (NF2, moesin-ezrin-radixin like (MERLIN) tumor suppressor): EXP from CTD PMID:37441092
- NOTCH1 (notch receptor 1): IAGP from ClinVar PMID:16025100
- NOTCH2 (notch receptor 2): IAGP from ClinVar PMID:25741868
- PTPN11 (protein tyrosine phosphatase non-receptor type 11): IAGP from ClinVar PMID:11704759; IAGP from ClinVar PMID:11992261
- RIT1 (Ras like without CAAX 1): IAGP from ClinVar PMID:25049390
- RPL3L (ribosomal protein L3 like): IAGP from ClinVar PMID:25741868
- TNF (tumor necrosis factor): EXP from CTD PMID:2518282
- TP53 (tumor protein p53): ISO from CTD PMID:37441092
- UNC13D (unc-13 homolog D): IAGP from ClinVar PMID:14622600
- ZEB2 (zinc finger E-box binding homeobox 2): IAGP from ClinVar PMID:16053902

Further genes annotated to more specific terms (3):
IL10, MMP2, MMP9

Disease: Pleural Effusion
Presence of fluid in the pleural cavity resulting from excessive transudation or exudation from the pleural surfaces. It is a sign of disease and not a diagnosis in itself.
Identifier: DOID:9005883
Synonyms: Pleural Effusions
Parent terms: is a pleural disease
Child terms with annotated genes: Malignant Pleural Effusions (4)
